Transcription factor: MEIS3 (Meis homeobox 3)
Species: Homo sapiens
Database: ChEA3 tissue library, hematopoietic
Content: genes co-expressed with the factor in samples of this tissue

Co-expressed genes (300):
CTB-20D2.1, ATP5MC2P3, UBQLNL, RP11-548N1.1, CD5, FABP9, AC007253.1, RP11-361M10.4, HCRTR1, AC005262.4, MS4A18, RP1-145M24.1, PARVA, RFTN2, CNN3, VN1R25P, VN1R37P, CEP95, UNC79, TSPAN14, RPS7P12, RGS9, TRBV5-1, FRMD8, VASH2,
DCAF4L1, CTB-158E9.2, HSD17B7, KIF3C, CFHR4, FARP1, OXCT2P1, OSBPL9P1, RP11-79D8.2, CYP21A2, EML1, RP4-725G10.4, FERMT2, EBF3, SRD5A3, RNF169, PFN2, RP11-570J4.1, ZNF839P1, MYNN, APPL2, GIMAP2, HMGB1P41, VN1R40P, NES,
MAPK8, ITGA1, RP11-441M10.1, GPALPP1, GNG4, DCLRE1CP1, CHRD, MYO1B, BMPR1A, RP11-119H12.1, RDX, MXRA7, BMS1P4, TBX3, NMNAT2, TEAD1, AFF4, PEX11G, NUP133, GPX2, RBMS3, KRT8P11, CRABP2, RP5-867C24.1, C14orf132,
ADNP, SLC7A14, DCLRE1C, BCO2, DCX, LRRN4CL, ZNF483, CSRNP3, RAD52, PTPRN, SLC51A, PNMA2, CRIM1, TCF23, PCDHA12, SYNPO2, GJC1, TENM3, ENAH, SEMA6D, EML5, ATCAY, TUSC3, GRAMD2A, TUBB2B,
SPRY4, RP11-142C4.4, NECTIN4, C1S, MAP1B, PRKAB1, ABCB5, FANCM, OLFM2, RP1-34L19.1, CCDC200, CD276, GUSBP6, UCHL1, DUSP7, KCNC1, NCKAP1, CARHSP1, CTD-2643K12.1, PHF21B, USP32, MEX3A, RPE, ADAMTS19, LGR5,
KCNC2, HSPA12A, RP11-312B8.2, FBLIM1, RP11-23E10.4, NFASC, FAM167A, RP11-651J20.1, NEFL, TBC1D3P1, NETO2, PLA2G2F, DPYSL5, RNF112, KIAA1549, UNC5B, AC009014.3, TMEM119, HOXC8, TCERG1L, L1CAM, TPM1, GTF2IRD1, SYS1, KIAA1671,
ZNF716, CTA-313A17.3, MIR9-1HG, RND2, NLRP5, DKK1, SHE, GREM1, PLCD3, FAM13C, ZNF283, GNAO1, ANTXR1, SCG3, P3H2, KIF1C, CCND1, KCNK3, CNTFR, HOXD4, RP11-131O15.2, DOK4, CH17-140K24.5, LRRC37A9P, CDH2,
PLPP2, NRCAM, APBA2, CFAP91, GULP1, SNX6, GJA1, PRSS12, RGS5, MAL, STRA6, ATP1A3, CCDC30, NPHP1, AC226119.4, HRH4, RP11-2I17.1, COLEC12, CYP1A2, LAMB1, HOXC5, ADRB3, TMC7, COLEC11, FLG2,
LAMA1, NELL2, HSPB8, SLC38A11, ADAMTS9, IL17RD, PCDHA11, CCDC102B, MSX2, SNX7, ANK2, VAX2, NPFFR1, TUB, RPS4XP13, CACNG7, EFCAB5, RNF207, OBI1, SCN3B, RGS4, COL4A2, ARHGEF4, CTC-338M12.13, FIBIN,
INSYN1, WI2-2221J1.1, PITX2, DNAJC18, MYOCD, AC009336.19, KIAA1549L, AC073065.3, GPBP1, TMEM108, LIN28A, CEP250, P2RX6, ENAM, DIRAS1, FAM227A, SRRD, PTGIS, FUT2, ETV4, NUAK1, LIN52, LYPD6, SORL1, SYN2,
DRAXIN, CHRM2, RND1, SH3D19, NOTO, FKRP, KIRREL3, TAFA5, TRIM72, GATA6, FGD6, HAND1, DNAH7, SIX4, RAB3B, ASPG, RBFOX2, PCDHAC2, INA, OR5AO1P, RD3, RP11-359E7.3, DAB2IP, POPDC3, FLRT3,
SERF1A, USHBP1, RP11-302F12.2, MSI1, PPIAP23, IGFBPL1, BORCS7, ZNF780B, PCDHGA1, NEFM, GREB1, COL5A2, STMN2, MATN3, ASB16, YTHDC2, PCDHGB8P, FREM2, RP11-51F16.8, TAGLN3, PDPN, AKR1D1, TUBB3, EPHB2, CAP2
